# positive regulation of JUN kinase activity (GO:0043507)

Organism: Drosophila melanogaster
Source: FlyEnrichr library GO Biological Process GeneRIF
Set type: genes linked to the term through PubMed papers that mention both

Genes (10):
wg nmo kay 43510 Ets21C ftz-f1 CrebA bsk dap Skp2
